# positive regulation of myoblast fusion

Organism: Homo sapiens
Source: Harmonizome dataset GO Biological Process Annotations 2015
Set type: biological process

Any process that activates or increases the frequency, rate or extent of myoblast fusion. (Gene Ontology, GO_1901741)

Genes (14):
- CD53 (CD53 molecule)
- CXCL12 (C-X-C motif chemokine ligand 12)
- CXCL9 (C-X-C motif chemokine ligand 9)
- EHD1 (EH domain containing 1)
- EHD2 (EH domain containing 2)
- FLT3LG (fms related receptor tyrosine kinase 3 ligand)
- GDF15 (growth differentiation factor 15)
- MAPK14 (mitogen-activated protein kinase 14)
- MYF5 (myogenic factor 5)
- MYF6 (myogenic factor 6)
- MYOD1 (myogenic differentiation 1)
- MYOG (myogenin)
- SCGB3A1 (secretoglobin family 3A member 1)
- TNFSF14 (TNF superfamily member 14)

Link: http://amigo.geneontology.org/amigo/term/GO:1901741
